Gene set: 16862118-Figure3
Species: Homo sapiens
Database: Harmonizome dataset GeneSigDB Published Gene Signatures
Study: PMID:16862118
Link: http://genesigdb.org/genesigdb/signaturedetail.jsp?signatureId=16862118-Figure3
Set type: PubMedID
Association: gene-PubMedID associations by PubMedID of publication reporting gene signature
Measurement: association by data aggregation

Genes (32):
- MEF2C (myocyte enhancer factor 2C)
- MEIS1 (Meis homeobox 1)
- LCP1 (lymphocyte cytosolic protein 1)
- HOXA9 (homeobox A9)
- GSTK1 (glutathione S-transferase kappa 1)
- SIPA1 (signal-induced proliferation-associated 1)
- PLD3 (phospholipase D family member 3)
- RAB29 (RAB29, member RAS oncogene family)
- TK2 (thymidine kinase 2)
- CAPG (capping actin protein, gelsolin like)
- LST1 (leukocyte specific transcript 1)
- IL10RB (interleukin 10 receptor subunit beta)
- WDR1 (WD repeat domain 1)
- TDRD7 (tudor domain containing 7)
- CD37 (CD37 molecule)
- ING3 (inhibitor of growth family member 3)
- LAPTM5 (lysosomal protein transmembrane 5)
- IGF2R (insulin like growth factor 2 receptor)
- PPFIBP2 (PPFIB scaffold protein 2)
- HCLS1 (hematopoietic cell-specific Lyn substrate 1)
- JMJD1C (jumonji domain containing 1C)
- PBX3 (PBX homeobox 3)
- ALDH3A2 (aldehyde dehydrogenase 3 family member A2)
- LCP2 (lymphocyte cytosolic protein 2)
- STK10 (serine/threonine kinase 10)
- HOXA5 (homeobox A5)
- ACTB (actin beta)
- PHYH (phytanoyl-CoA 2-hydroxylase)
- SLC25A11 (solute carrier family 25 member 11)
- CAMK1 (calcium/calmodulin dependent protein kinase I)
- HOXA10 (homeobox A10)
- ANXA5 (annexin A5)
